ESS2 (Homo sapiens): relations recorded in curated interaction databases

ESS2 interacts with ACADS (IntAct/BioGRID) [PMID 28514442, 33961781]; ARHGEF19 (IntAct/BioGRID) [PMID 32203420]; ARMC7 (IntAct/BioGRID) [PMID 32296183]; ASF1A (BioGRID) [PMID 34079125]; AURKA (BioGRID) [PMID 23443559]; BAG2 (BioGRID) [PMID 33961781]; BCAR1 (BioGRID) [PMID 33001583]; BCAS2 (BioGRID) [PMID 33961781]; CALM1 (BioGRID) [PMID 33961781]; CALM2 (BioGRID) [PMID 33961781]; CALM3 (BioGRID) [PMID 33961781]; CALML3 (BioGRID) [PMID 33961781]; CARM1 (IntAct/BioGRID) [PMID 28514442]; CBX3 (BioGRID) [PMID 34079125]; CCDC57 (IntAct/BioGRID) [PMID 32296183]; CCNF (BioGRID) [PMID 33729478]; CDC5L (BioGRID) [PMID 29395067]; CDK5RAP3 (BioGRID) [PMID 21988832]; CELF1 (BioGRID) [PMID 29395067]; CEP250 (BioGRID) [PMID 23443559]; CEP55 (BioGRID) [PMID 34133714]; CFAP184 (BioGRID) [PMID 33961781]; CHCHD1 (BioGRID) [PMID 32877691]; COIL (BioGRID) [PMID 34079125]; CPSF7 (BioGRID) [PMID 34133714].
ESS2 interacts with CRP (BioGRID) [PMID 21988832]; CSNK2A2 (BioGRID) [PMID 35271311]; DGCR6 (IntAct/BioGRID) [PMID 32296183]; DHX16 (IntAct/BioGRID) [PMID 22365833]; DHX40 (BioGRID) [PMID 34079125]; DHX8 (BioGRID) [PMID 34079125]; DNAJB8 (IntAct/BioGRID) [PMID 26186194, 28514442, 33961781]; DNAJC17 (BioGRID) [PMID 33961781]; DTX2 (BioGRID) [PMID 35198878]; DUSP16 (BioGRID) [PMID 33961781]; DYNLT1 (BioGRID) [PMID 26638075]; EFTUD2 (BioGRID) [PMID 33961781]; EGLN3 (BioGRID) [PMID 26972000]; EHMT2 (BioGRID) [PMID 34133714]; ELAVL2 (IntAct/BioGRID) [PMID 28514442, 33961781]; EWSR1 (BioGRID) [PMID 24999758]; EXOC8 (IntAct/BioGRID) [PMID 32296183]; EXOSC7 (BioGRID) [PMID 34133714]; FAM170A (IntAct/BioGRID) [PMID 26186194, 28514442, 33961781]; FHIP1B (IntAct) [PMID 34882091]; FOXJ2 (IntAct/BioGRID) [PMID 25609649]; FRA10AC1 (IntAct/BioGRID) [PMID 22365833, 28514442, 33961781, 34694367]; GALC (IntAct/BioGRID) [PMID 28514442, 33961781]; GFAP (IntAct) [PMID 32814053]; H2BC10 (IntAct/BioGRID) [PMID 25281560, 34079125].
ESS2 interacts with H2BC4 (IntAct/BioGRID) [PMID 25281560, 34079125]; H2BC6 (IntAct/BioGRID) [PMID 25281560, 34079125]; H2BC7 (IntAct/BioGRID) [PMID 25281560, 34079125]; H2BC8 (IntAct/BioGRID) [PMID 25281560, 34079125]; H3-3A (BioGRID) [PMID 36089195]; H3-3B (BioGRID) [PMID 36089195]; H3C1 (BioGRID) [PMID 36089195]; H3C10 (BioGRID) [PMID 36089195]; H3C11 (BioGRID) [PMID 36089195]; H3C12 (BioGRID) [PMID 36089195]; H3C2 (BioGRID) [PMID 36089195]; H3C3 (BioGRID) [PMID 36089195]; H3C4 (BioGRID) [PMID 36089195]; H3C6 (BioGRID) [PMID 36089195]; H3C7 (BioGRID) [PMID 36089195]; H3C8 (BioGRID) [PMID 36089195]; HDAC2 (BioGRID) [PMID 30737378]; HINT3 (BioGRID) [PMID 33961781]; HNRNPC (BioGRID) [PMID 33961781]; HNRNPCL1 (BioGRID) [PMID 33961781]; HNRNPUL2 (BioGRID) [PMID 33961781]; HOOK1 (BioGRID) [PMID 34133714]; HSPA1A (BioGRID) [PMID 33961781]; HSPA1B (BioGRID) [PMID 33961781]; HSPA2 (BioGRID) [PMID 33961781].
ESS2 interacts with HSPA7 (BioGRID) [PMID 33961781]; HSPA8 (IntAct/BioGRID) [PMID 28514442, 33961781]; HSPBP1 (IntAct/BioGRID) [PMID 28514442]; IKZF3 (IntAct/BioGRID) [PMID 26186194, 28514442, 33961781]; ISY1 (BioGRID) [PMID 33961781]; JPH3 (IntAct) [PMID 32814053]; KLF16 (IntAct/BioGRID) [PMID 35140242]; KRT31 (BioGRID) [PMID 34133714]; LENG1 (IntAct/BioGRID) [PMID 26186194, 28514442, 33961781]; LMNA (BioGRID) [PMID 22412018, 34079125]; LYST (BioGRID/HPRD) [PMID 11984006]; MAD2L1 (BioGRID) [PMID 33961781]; MYC (BioGRID) [PMID 30415952, 36424410]; MYCN (BioGRID) [PMID 35013218]; NEDD4 (IntAct/BioGRID) [PMID 35044719]; NKAPD1 (IntAct/BioGRID) [PMID 28514442, 33961781]; NR2C2 (BioGRID) [PMID 30463901]; NR4A1 (BioGRID) [PMID 33087562]; NUP50 (BioGRID) [PMID 34079125]; NXF1 (IntAct/BioGRID) [PMID 29395067, 32296183]; OGT (BioGRID) [PMID 32994395]; OIP5 (IntAct/BioGRID) [PMID 32296183]; PARN (BioGRID) [PMID 29395067]; PFDN1 (IntAct/BioGRID) [PMID 21900206]; PIP (BioGRID) [PMID 33961781].
ESS2 interacts with PML (BioGRID) [PMID 34795231]; PPIE (BioGRID) [PMID 33961781]; PPP3CC (IntAct/BioGRID) [PMID 28514442, 33961781]; PPP3R1 (IntAct/BioGRID) [PMID 28514442, 33961781]; PRNP (BioGRID) [PMID 36543142]; PRPF19 (IntAct/BioGRID) [PMID 28514442, 29395067, 33961781]; PRPF38B (BioGRID) [PMID 34133714]; PRRC2B (BioGRID) [PMID 34133714]; PTBP3 (IntAct) [PMID 22575643]; QARS1 (IntAct/BioGRID) [PMID 32296183]; RACK1 (IntAct/BioGRID) [PMID 22365833]; RALYL (IntAct/BioGRID) [PMID 26186194, 28514442, 33961781]; RBM22 (BioGRID) [PMID 34133714]; RBM4 (IntAct/BioGRID) [PMID 22365833]; RIPK4 (IntAct/BioGRID) [PMID 26972000]; S100A2 (BioGRID) [PMID 33961781]; S100A4 (BioGRID) [PMID 33961781]; S100P (BioGRID) [PMID 33961781]; SLX4 (BioGRID) [PMID 37071664]; SMARCD1 (IntAct/BioGRID) [PMID 32296183]; SMG7 (BioGRID) [PMID 29395067]; SNIP1 (BioGRID) [PMID 30404004]; SNRNP40 (BioGRID) [PMID 37689310]; SNRPA1 (IntAct/BioGRID) [PMID 26186194, 28514442, 33961781]; SNRPE (IntAct/BioGRID) [PMID 28514442, 33961781].
ESS2 interacts with SNRPG (BioGRID) [PMID 28514442, 33961781]; SNRPGP15 (IntAct) [PMID 28514442]; SNRPN (IntAct/BioGRID) [PMID 28514442, 33961781]; SNW1 (BioGRID) [PMID 33961781]; SP7 (IntAct/BioGRID) [PMID 35140242]; SRSF3 (BioGRID) [PMID 33961781]; SYF2 (IntAct/BioGRID) [PMID 28514442, 33961781]; TCTE1 (IntAct) [PMID 26638075]; TERF2IP (BioGRID) [PMID 34079125]; THOC1 (BioGRID) [PMID 34133714]; TIPARP (BioGRID) [PMID 35439318]; TLE3 (BioGRID) [PMID 37689310]; TP53 (BioGRID) [PMID 23443559]; TRAK1 (BioGRID) [PMID 34133714]; TSSC4 (BioGRID) [PMID 33961781]; TTC14 (IntAct/BioGRID) [PMID 22365833]; TUBGCP3 (BioGRID) [PMID 23443559]; UBE2O (BioGRID) [PMID 36273042]; USB1 (IntAct/BioGRID) [PMID 26186194, 28514442]; UTP6 (BioGRID) [PMID 34133714]; VCP (BioGRID) [PMID 23443559]; VIM (IntAct/BioGRID) [PMID 21900206, 34133714]; WNK2 (BioGRID) [PMID 21988832]; WWOX (BioGRID) [PMID 24550385]; XPO1 (BioGRID) [PMID 26673895].
ESS2 interacts with YAP1 (IntAct/BioGRID) [PMID 35044719]; YJU2B (BioGRID) [PMID 33961781]; ZNF330 (BioGRID) [PMID 34079125]; ZRANB1 (BioGRID) [PMID 35944360].
ESS2 is in a complex with ACIN1 (CORUM) [PMID 12226669]; ALYREF (CORUM) [PMID 11991638, 12226669]; AQR (CORUM) [PMID 11991638, 12226669]; BCAS2 (CORUM) [PMID 12226669]; BUD13 (CORUM) [PMID 12226669]; BUD31 (CORUM) [PMID 12226669]; CACTIN (CORUM) [PMID 11991638, 12226669]; CD2BP2 (CORUM) [PMID 12226669]; CDC40 (CORUM) [PMID 11991638, 12226669]; CDC5L (CORUM) [PMID 11991638, 12226669]; CDK12 (CORUM) [PMID 12226669]; CFAP20 (CORUM) [PMID 12226669]; CIRBP (CORUM) [PMID 12226669]; CPSF6 (CORUM) [PMID 12226669]; CRNKL1 (CORUM) [PMID 11991638, 12226669]; CTNNBL1 (CORUM) [PMID 12226669]; CWC15 (CORUM) [PMID 11991638, 12226669]; CWC22 (CORUM) [PMID 11991638, 12226669]; CWC27 (CORUM) [PMID 11991638]; DDX17 (CORUM) [PMID 12226669]; DDX23 (CORUM) [PMID 11991638, 12226669]; DDX39B (CORUM) [PMID 12226669]; DDX3X (CORUM) [PMID 12226669]; DDX41 (CORUM) [PMID 11991638, 12226669]; DDX46 (CORUM) [PMID 12226669].
ESS2 is in a complex with DDX5 (CORUM) [PMID 11991638, 12226669]; DHX15 (CORUM) [PMID 12226669]; DHX16 (CORUM) [PMID 12226669]; DHX35 (CORUM) [PMID 11991638]; DHX38 (CORUM) [PMID 11991638, 12226669]; DHX8 (CORUM) [PMID 11991638, 12226669]; DHX9 (CORUM) [PMID 12226669]; DNAJC8 (CORUM) [PMID 12226669]; EFTUD2 (CORUM) [PMID 11991638, 12226669]; EIF4A3 (CORUM) [PMID 11991638, 12226669]; FRG1 (CORUM) [PMID 11991638]; GPATCH1 (CORUM) [PMID 11991638]; HNRNPA1 (CORUM) [PMID 11991638]; HNRNPA2B1 (CORUM) [PMID 11991638]; HNRNPA3 (CORUM) [PMID 11991638]; HNRNPC (CORUM) [PMID 11991638]; HNRNPF (CORUM) [PMID 11991638]; HNRNPH1 (CORUM) [PMID 11991638]; HNRNPK (CORUM) [PMID 11991638]; HNRNPM (CORUM) [PMID 11991638]; HNRNPR (CORUM) [PMID 11991638]; HNRNPU (CORUM) [PMID 11991638]; HTATSF1 (CORUM) [PMID 12226669]; IGF2BP3 (CORUM) [PMID 12226669]; IK (CORUM) [PMID 12226669].
ESS2 is in a complex with ISY1 (CORUM) [PMID 11991638, 12226669]; LSM2 (CORUM) [PMID 11991638, 12226669]; LSM3 (CORUM) [PMID 11991638, 12226669]; LSM4 (CORUM) [PMID 12226669]; LSM6 (CORUM) [PMID 12226669]; LSM7 (CORUM) [PMID 12226669]; LUC7L3 (CORUM) [PMID 12226669]; MAGOH (CORUM) [PMID 11991638, 12226669]; MFAP1 (CORUM) [PMID 12226669]; MOV10 (CORUM) [PMID 12226669]; MTREX (CORUM) [PMID 11991638, 12226669]; NCBP1 (CORUM) [PMID 12226669]; NCBP2 (CORUM) [PMID 12226669]; NUDT21 (CORUM) [PMID 12226669]; PABPC1 (CORUM) [PMID 11991638, 12226669]; PAXBP1 (CORUM) [PMID 12226669]; PLRG1 (CORUM) [PMID 11991638, 12226669]; PNN (CORUM) [PMID 11991638]; PPIE (CORUM) [PMID 11991638, 12226669]; PPIH (CORUM) [PMID 12226669]; PPIL1 (CORUM) [PMID 11991638, 12226669]; PPIL2 (CORUM) [PMID 12226669]; PPIL3 (CORUM) [PMID 11991638, 12226669]; PPM1G (CORUM) [PMID 12226669]; PPWD1 (CORUM) [PMID 11991638, 12226669].
ESS2 is in a complex with PRP4K (CORUM) [PMID 11991638, 12226669]; PRPF18 (CORUM) [PMID 12226669]; PRPF19 (CORUM) [PMID 11991638, 12226669]; PRPF3 (CORUM) [PMID 12226669]; PRPF31 (CORUM) [PMID 12226669]; PRPF4 (CORUM) [PMID 12226669]; PRPF40A (CORUM) [PMID 12226669]; PRPF6 (CORUM) [PMID 11991638, 12226669]; PRPF8 (CORUM) [PMID 11991638, 12226669]; PUF60 (CORUM) [PMID 12226669]; RALY (CORUM) [PMID 11991638]; RBM15 (CORUM) [PMID 12226669]; RBM17 (CORUM) [PMID 12226669]; RBM22 (CORUM) [PMID 11991638, 12226669]; RBM25 (CORUM) [PMID 12226669]; RBM39 (CORUM) [PMID 12226669]; RBM8A (CORUM) [PMID 11991638, 12226669]; RBMX (CORUM) [PMID 11991638]; RNPS1 (CORUM) [PMID 12226669]; SART1 (CORUM) [PMID 11991638, 12226669]; SF1 (CORUM) [PMID 12226669]; SF3A1 (CORUM) [PMID 11991638, 12226669]; SF3A2 (CORUM) [PMID 11991638, 12226669]; SF3A3 (CORUM) [PMID 11991638, 12226669]; SF3B1 (CORUM) [PMID 11991638, 12226669].
ESS2 is in a complex with SF3B2 (CORUM) [PMID 11991638, 12226669]; SF3B3 (CORUM) [PMID 11991638, 12226669]; SF3B4 (CORUM) [PMID 12226669]; SF3B6 (CORUM) [PMID 12226669]; SLU7 (CORUM) [PMID 11991638, 12226669]; SMNDC1 (CORUM) [PMID 12226669]; SMU1 (CORUM) [PMID 12226669]; SNRNP200 (CORUM) [PMID 11991638, 12226669]; SNRNP27 (CORUM) [PMID 12226669]; SNRNP40 (CORUM) [PMID 11991638, 12226669]; SNRNP70 (CORUM) [PMID 12226669]; SNRPA (CORUM) [PMID 12226669]; SNRPA1 (CORUM) [PMID 11991638, 12226669]; SNRPB (CORUM) [PMID 11991638, 12226669]; SNRPB2 (CORUM) [PMID 11991638, 12226669]; SNRPC (CORUM) [PMID 12226669]; SNRPD1 (CORUM) [PMID 11991638, 12226669]; SNRPD2 (CORUM) [PMID 11991638, 12226669]; SNRPD3 (CORUM) [PMID 11991638, 12226669]; SNRPE (CORUM) [PMID 11991638, 12226669]; SNRPF (CORUM) [PMID 11991638, 12226669]; SNRPG (CORUM) [PMID 11991638, 12226669]; SNU13 (CORUM) [PMID 12226669]; SNW1 (CORUM) [PMID 11991638, 12226669]; SPEN (CORUM) [PMID 12226669].
ESS2 is in a complex with SRRM1 (CORUM) [PMID 11991638, 12226669]; SRRM2 (CORUM) [PMID 11991638, 12226669]; SRRT (CORUM) [PMID 12226669]; SRSF1 (CORUM) [PMID 11991638, 12226669]; SRSF11 (CORUM) [PMID 12226669]; SRSF2 (CORUM) [PMID 12226669]; SRSF3 (CORUM) [PMID 12226669]; SRSF4 (CORUM) [PMID 12226669]; SRSF5 (CORUM) [PMID 12226669]; SRSF6 (CORUM) [PMID 12226669]; SRSF7 (CORUM) [PMID 12226669]; SRSF9 (CORUM) [PMID 12226669]; SYF2 (CORUM) [PMID 11991638, 12226669]; SYNCRIP (CORUM) [PMID 11991638]; TCERG1 (CORUM) [PMID 12226669]; TFIP11 (CORUM) [PMID 11991638, 12226669]; THOC1 (CORUM) [PMID 12226669]; THOC2 (CORUM) [PMID 12226669]; THOC3 (CORUM) [PMID 12226669]; THOC5 (CORUM) [PMID 12226669]; THOC6 (CORUM) [PMID 12226669]; THOC7 (CORUM) [PMID 12226669]; TRA2B (CORUM) [PMID 12226669]; TRIR (CORUM) [PMID 12226669]; TXNL4A (CORUM) [PMID 12226669].
ESS2 is in a complex with U2AF1 (CORUM) [PMID 11991638, 12226669]; U2AF2 (CORUM) [PMID 12226669]; U2SURP (CORUM) [PMID 12226669]; USP39 (CORUM) [PMID 12226669]; VIRMA (CORUM) [PMID 12226669]; WBP11 (CORUM) [PMID 12226669]; WDR83 (CORUM) [PMID 11991638]; WTAP (CORUM) [PMID 12226669]; XAB2 (CORUM) [PMID 11991638, 12226669]; ZCCHC8 (CORUM) [PMID 11991638]; ZNF207 (CORUM) [PMID 12226669].